Organism: Canis lupus familiaris
Source: Gene Ontology annotations
Aspect: molecular function
Evidence codes: IBA biological aspect of ancestor; IEA electronic annotation; ISS sequence or structural similarity

Genes annotated directly (2):
- ACHE: enables, IBA; IEA
- BCHE (butyrylcholinesterase): enables, IBA; IEA; ISS

GO term: acetylcholinesterase activity
Catalysis of the reaction: acetylcholine + H2O = choline + acetate.
Identifier: GO:0003990
Parent terms: is a cholinesterase activity
